negative regulation of RNA-dependent RNA polymerase activity
Homo sapiens, Gene Ontology annotations

Any process that stops, prevents or reduces the frequency, rate or extent of RNA-directed 5'-3' RNA polymerase activity.

Identifier: GO:1900260
Synonyms: down regulation of ribonucleic acid replicase activity; down regulation of ribonucleic acid-dependent ribonucleate nucleotidyltransferase activity; down regulation of ribonucleic acid-dependent ribonucleic acid polymerase activity; down regulation of ribonucleic replicase activity; down regulation of RNA nucleotidyltransferase (RNA-directed) activity; down regulation of RNA replicase activity
Parent terms: is a negative regulation of catalytic activity; is a regulation of transferase activity
Aspect: biological process
Evidence codes: IDA direct assay

Genes annotated directly (1):
- EIF4A2 (eukaryotic translation initiation factor 4A2): involved in, IDA (has input UniProtKB:P27958-PRO_0000037577) PMID:11922617
